Phenotype: embryonic ventral epidermis
Species: Drosophila melanogaster
Database: FlyBase phenotype annotations (phenotypic class, or the anatomical structure affected)
Description: Epidermis of the ventral region of the embryo.
Identifier: FBbt:00005747
Parent terms: is a ventral ectoderm derivative; is a multicellular structure; part of embryonic epidermis
Child terms with annotated genes: embryonic anal pad (6)

Genes whose perturbation gives this phenotype (30):
- aos (argos): aos<Δ3> PMID:1606617; aos<Δ5> PMID:1606617; aos<Δ6> PMID:1606617; 1 more
- brk (brinker): brk<XH> PMID:11290303
- cact (cactus): cact<E10> PMID:8223244; cact<E10> PMID:1794309; cact<BQ> PMID:8223244
- dib (disembodied): dib<unspecified> PMID:12676319
- dsh (dishevelled): dsh<3> (germline clone) PMID:20736316
- edl (ETS-domain lacking): edl<k12907> PMID:11357138; edl<k06602> PMID:11357138
- Egfr (Epidermal growth factor receptor): Egfr<f7> PMID:8076524; Egfr<f6> PMID:8076524
- fzy (fizzy): fzy<unspecified>; fzy<3> PMID:9288747
- kay (kayak): kay<2> PMID:12676319; kay<1> PMID:12676319
- l(2)gl (lethal (2) giant larvae): l(2)gl<4> (maternal effect) PMID:20736316; l(2)gl<ts3> PMID:11493541; l(2)gl<4> (germline clone) PMID:20736316
- oc (ocelliless): oc<2> PMID:8076524
- Pdk1 (Phosphoinositide-dependent kinase 1): Pdk1<EP3091> PMID:11344272
- pll (pelle): pll<7> PMID:7635064
- pnt (pointed): pnt<1> PMID:8076524
- rho (rhomboid): rho<7M43> PMID:8076524
- RhoGEF2 (Rho guanine nucleotide exchange factor 2): RhoGEF2<04291> (rescuable maternal effect) PMID:8978055
- ripp (rippchen): ripp<unspecified> PMID:12676319
- S (Star): S<IIN> PMID:8076524
- sad (shadow): sad<unspecified> PMID:12676319
- shd (shade): shd<unspecified> PMID:12676319
- shg (shotgun): shg<SHN-1> PMID:8598294; shg<2> PMID:16207756; shg<R64a> PMID:8598295; 9 more
- shi (shibire): shi<1> (heat sensitive) PMID:2108067
- sim (single-minded): sim<2> PMID:8076524; sim<5> PMID:8076524
- sll (slalom): sll<7E18> (maternal effect, somatic clone) PMID:12853478
- spi (spitz): spi<1> PMID:8076524
- spo (spook): spo<unspecified> PMID:12676319
- sro (shroud): sro<unspecified> PMID:12676319
- Tl (Toll): Tl<3> (maternal effect) PMID:16781701; Tl<3> PMID:1827421; Tl<2> PMID:1827421; 2 more
- tld (tolloid): tld<unspecified> (maternal effect, somatic clone) PMID:16781701
- wek (weckle): wek<lor> (germline clone, non-rescuable maternal effect) PMID:16782008; wek<RAR14> (germline clone, non-rescuable maternal effect) PMID:16782008; wek<EX14> (germline clone, non-rescuable maternal effect) PMID:16782008

Further genes annotated to more specific terms (6):
- wg (wingless)
- Ino80 (INO80 complex subunit)
- tor (torso)
- dpp (decapentaplegic)
- otp (orthopedia)
- byn (brachyenteron)
